CAD-CDG ORPHA:448010
Homo sapiens, Enrichr library Orphanet Augmented 2021

Set type: genes associated with a disease
Resource: http://www.orphadata.org/

Genes (101):
ACLY, ATAD3A, AURKB, BOP1, BUB1B, CAD, CBX2, CCNF, CDC20, CDC25A, CDC45, CDCA5, CDCA8, CDT1, CENPO, CEP72, CHAF1A, CHTF18, CTPS1, DDX11, DDX12P, DHX37, DNAAF5, DNMT1, EIF3B,
EIF4G1, ERCC2, ESPL1, FANCG, FANCI, FASN, FOXM1, GCN1, HASPIN, HROB, ILF3, INCENP, IPO4, KHSRP, KIF18B, KIF20A, KIF2C, KIFC1, LIG1, LMNB2, MCM2, MCM3, MCM4, MCM7, MYBBP1A,
MYBL2, NAT10, NCAPD2, NCAPD3, NCAPG2, NLE1, NOC2L, NUP188, NUP205, ORC1, PAICS, PARP1, PDCD11, PELP1, PFAS, PKMYT1, PLK1, POLD1, POLE, POLR1A, PPRC1, PRKDC, PTBP1, RAD54L, RCC2,
RECQL4, RRP1B, SF3B3, SMPD4, SNRNP200, SSRP1, TCF3, TCOF1, TEDC2, THOP1, TICRR, TIMELESS, TMEM201, TOMM40, TONSL, TPX2, TRAIP, TRIM28, TROAP, TTLL12, TUBB, TWNK, UHRF1, VARS1, WDR5,
XPO5
